membrane repolarization during cardiac muscle cell action potential (GO:0086013)
Rattus norvegicus, miEAA, GO Annotations indirect mature

microRNAs (2):
- rno-miR-16-5p
- rno-miR-1-3p
